# carbamoyl phosphate biosynthetic process (GO:0070409)

Organism: Homo sapiens
Source: miEAA, GO Annotations indirect mature

microRNAs (56):
hsa-miR-3173-5p, hsa-miR-142-3p, hsa-miR-519d-3p, hsa-miR-224-3p, hsa-miR-17-5p, hsa-miR-522-3p, hsa-miR-4682, hsa-miR-4255, hsa-miR-548l, hsa-miR-101-3p, hsa-miR-6738-3p, hsa-miR-93-5p, hsa-miR-8060, hsa-miR-544b, hsa-miR-5001-3p, hsa-miR-20a-5p, hsa-miR-7976, hsa-miR-6744-5p, hsa-miR-1255b-5p, hsa-miR-106b-5p, hsa-miR-630, hsa-miR-496, hsa-miR-548av-5p, hsa-miR-3609, hsa-miR-4796-3p,
hsa-miR-526b-3p, hsa-miR-4694-3p, hsa-miR-20b-5p, hsa-miR-16-1-3p, hsa-miR-1303, hsa-miR-6799-3p, hsa-miR-302a-5p, hsa-miR-216a-5p, hsa-miR-18a-3p, hsa-miR-146b-3p, hsa-miR-324-3p, hsa-miR-106a-5p, hsa-miR-7154-5p, hsa-miR-1913, hsa-miR-548k, hsa-miR-548c-3p, hsa-miR-548ah-5p, hsa-miR-4709-3p, hsa-miR-200b-5p, hsa-miR-3121-3p, hsa-miR-1255a, hsa-miR-4778-5p, hsa-miR-4727-5p, hsa-miR-200a-5p, hsa-miR-6516-5p,
hsa-miR-4324, hsa-miR-144-3p, hsa-miR-8054, hsa-miR-3678-3p, hsa-miR-1273h-3p, hsa-miR-1200
